GO term: regulation of bone mineralization
Species: Xenopus laevis
Database: Gene Ontology annotations
Description: Any process that modulates the frequency, rate or extent of bone mineralization.
Identifier: GO:0030500
Parent terms: is a regulation of ossification; is a regulation of biomineral tissue development
Regulates: regulates bone mineralization
Aspect: biological process
Evidence codes: IEA electronic annotation; ISS sequence or structural similarity

Genes annotated directly (4):
- ankh.S (ANKH inorganic pyrophosphate transport regulator S homeolog): acts upstream of or within, ISS
- bglap.S (bone gamma-carboxyglutamate protein S homeolog): acts upstream of or within, IEA
- mgp.L (matrix Gla protein L homeolog): acts upstream of or within, IEA
- mgp.S (matrix Gla protein S homeolog): acts upstream of or within, IEA
